microRNA set: UUCAAAU
Species: Homo sapiens
Database: miEAA, miRBase Seed family mature

microRNAs (1):
- hsa-miR-607
